Organism: Homo sapiens
Source: miEAA, miRPathDB GO Biological process mature

microRNAs (22):
hsa-miR-101-3p hsa-miR-18a-5p hsa-miR-200c-3p hsa-miR-1179 hsa-miR-26a-5p hsa-miR-25-3p hsa-miR-200a-5p hsa-miR-1-5p hsa-miR-126-3p hsa-miR-124-3p hsa-miR-155-5p hsa-miR-34a-5p hsa-miR-183-5p hsa-miR-221-3p hsa-miR-21-5p hsa-miR-9-5p hsa-miR-125a-5p hsa-miR-574-3p hsa-miR-32-5p hsa-miR-153-3p hsa-miR-30a-5p hsa-miR-29b-3p

microRNA set: response to antineoplastic agent
